calcium-dependent carbohydrate binding
Rattus norvegicus, Gene Ontology annotations

Binding to a carbohydrate in the presence of calcium.

Identifier: GO:0120153
Parent terms: is a carbohydrate binding
Aspect: molecular function
Evidence codes: IDA direct assay; ISO sequence orthology

Genes annotated directly (2):
- Colec11 (collectin sub-family member 11): enables, ISO
- Mbl1 (mannose binding lectin 1): enables, IDA PMID:11850428
